# Secondary motor area, layer 5

Organism: Mus musculus (genes given as human orthologs)
Source: Harmonizome dataset Allen Brain Atlas Adult Mouse Brain Tissue Gene Expression Profiles
Set type: tissue
Association: gene-tissue associations by differential expression of gene across tissues
Measurement: gene expression by in situ hybridization

High expression (574):
ZNF43, GCFC2, SRPX, ATXN7L3, SLC30A8, LACTB2, ACVR1B, GRK6, TMEM45A, BORCS6, NOL4, LIN7B, MRPL38, ZNF143, CFAP90, NCF4, MAST3, H1-3, PGK1, TMEM151A, SHBG, ARPP19, KCNV1, CETN1, MMP1,
CACNG3, CREG2, BSN, OR5I1, ZNF688, ZDHHC24, TMED9, TMEM63C, HSPBP1, DMAC1, SUSD5, USP12, ADAM15, TMEM238, PPP1R21, NANOG, SLC61A1, SAFB, ZRANB3, CASC3, PPME1, WDR48, TNPO2, BABAM2, NRN1,
MDH1, PCNP, DKKL1, ESF1, R3HDM4, ARHGAP32, SMIM7, HTATIP2, CLSTN3, TRAK2, CADM2, ANTXRL, BCAS2, TTC13, XPNPEP1, GNRHR, FSCN1, CENPI, ATP8A1, GNB1, ASAP2, CAPN5, MST1R, TNNC1, SORL1,
SNUPN, KIFBP, TNFRSF11A, NLGN1, TM4SF5, EPHB6, GNL2, GINS1, TAS2R13, ZNF287, CYFIP2, DPY19L1, ATP6V0C, ADGRL1, VPS4B, SMTNL1, FHOD3, DOC2A, RAB33A, IRF2, MYBPHL, SLC39A8, CORO1B, GNL1, ITSN2,
RPAP3, VPS13A, ZNF260, TRIM32, GATAD2B, ARNT2, SLC39A10, FAM117B, TIMM13, SMYD5, STAP1, EPOP, SNX13, ATP1A1, KCNN4, DSG3, SEC11A, GFRA2, CGGBP1, TRIM50, BOD1, PPM1K, RELCH, TUBGCP6, BRK1,
MAP3K10, TMEM50A, CHD5, MYO9A, NLRC3, ROS1, LOC100129520, DMGDH, MED13L, VAPA, TECPR2, POLR1F, GADL1, IL1RAPL2, ZNF771, TPR, ARFGAP2, DLGAP2, KCTD13, NACC1, NSD3, CDC26, CDK2AP2, DPP3, CBX6,
MTERF2, TMEM42, CTNNA2, CD40LG, YIPF1, HNRNPU, TXN2, SV2B, OSBPL2, RTN4RL2, IMP3, LINGO1, HKDC1, ABHD14A, SH3BGRL3, TRIAP1, YRDC, LTK, PCDHA6, STARD8, SUB1, MRPL48, CDKL3, ATL1, OR4E2,
KIAA1549L, IRF2BPL, NOPCHAP1, GIPC1, FRRS1L, RPS6KA3, TTLL11, SHISA5, PCLO, CYB5D1, CTU1, SLC50A1, DNAJC14, TEX28, HYKK, SELENOW, CTBS, SRPK2, LDLRAD4, RAB39B, MXD1, KBTBD12, PACS1, VMO1, ZDHHC16,
CDH10, BAIAP2L2, AP3M2, FBXL14, RAB6A, IER5L, MGST2, RAPH1, WWC1, SYNGR1, ECD, TMEM121, CPNE8, MSL3, MAN1C1, UGT1A6, OSTM1, ABCD2, NIPA2, OIP5, KIF21B, SPTAN1, SYTL2, ARK2C, POLDIP2,
HERC3, SEPTIN1, CYRIB, PGAM5, OPA3, PPP1R37, TJP1, THAP7, VPS51, PEBP1, SFXN3, MPHOSPH9, KCNB1, PIWIL2, OLFM2, C15orf40, DYRK2, DUSP9, NT5C, UBTD2, UQCC4, ABCB6, FFAR3, FGFR1OP2, TUBGCP2,
SH3YL1, POLR2D, MAN1A2, ZDHHC8, OPCML, BLTP3B, AP4S1, ADAP1, IGSF9B, CSNK2A2, FGF4, CNGA1, MRPS17, SLC16A7, FUBP3, CASP16P, MRAS, FAM81B, ADRA1D, ATP23, BCLAF3, GIT1, SUSD4, DPF1, FAM234B,
BMP8A, SRPK1, SMURF2, USF3, RAB1A, ZNF711, VPS45, DCLRE1C, CARNMT1, PAK1, RALGAPA1, NLN, FBXL2, KRT34, FXYD7, ST6GAL2, LRRC4C, CAMK2A, PREX1, UBR3, EVI5, RNF114, SS18L2, HCFC2, DPP8,
PMEPA1, FBXO4, ACP1, RPE, CELSR2, KLF10, GRAP, MAPK11, VSIG10, SCN2A, LOC101928761, OXSM, TMEM14A, KCNQ5, CRBN, G2E3, INPP5D, MYO18A, CATSPERZ, KCNB2, NEU1, CATSPERD, DTWD2, BRME1, PUSL1,
RCN3, OPA1, SPRED3, EVC2, RANBP9, RTL6, NAIF1, KCNMA1, PSMA1, ADGRF1, IDI1, GUCY1B1, IMP4, SAP30BP, CCDC185, MYH10, HGF, TEN1, RAI1, UBE2E2, RFX2, FOXRED2, STAM, MKNK2, PCSK2,
KIFAP3, TUSC2, INSM2, ZC2HC1A, MYO3A, SPRY2, RNF113A, CAMSAP2, SELE, RAP1GAP2, R3HDM2, RNF126, TADA3, MAGI2, MARCHF9, CYP27B1, KLHL2, HECW2, PEX26, MAP9, NCOR2, CHN1, CKAP5, UXS1, SPRED2,
C11orf68, SLC19A3, QTMAN, CFL1, MED25, WSB2, KATNAL1, MEX3C, DCTN6, RB1, RBBP9, TYROBP, PPP3R1, FLRT1, CHD1L, TRUB2, RPTOR, MIA3, PXMP4, TSLIG3B, GTF3A, FANCD2OS, UBE2L6, LIN54, PPRC1,
PRADC1, HOXC12, KLHL20, GOLGA2, CSRNP3, GIPC2, FCHO1, ZAR1, FBXO34, SESN2, PODN, GOLM2, TSPAN5, ZNF280D, KCNG2, PER3, SP2, PSD4, RNF169, DPPA2, ENOPH1, PAK4, RNF216, CD3G, AFG2A,
USP14, FAM131B, SCUBE1, MLLT3, SULT4A1, TNKS2, CDH12, PPM1H, FBXO11, CHMP7, CRKL, PDZRN3, MBOAT2, CABIN1, CHRM3, VIPR1, GALNT4, TOGARAM1, TECRL, CCDC38, BSDC1, SNW1, CTNND2, AGMO, QRICH1,
DUSP14, ACAP3, ADRA2C, GLT8D2, ELL, GZF1, SMYD3, SLC30A3, DUSP3, RAB11FIP2, GPI, FSTL4, ITPKA, LMTK2, STX6, EXD2, KCNH3, LYST, TGM6, KAT2A, VTI1A, CACNB4, ZBTB45, HAL, MAP6,
C1orf210, IPO5, PCDH10, TRAPPC11, CDK11A, PGM2L1, PGC, BLOC1S3, CYP17A1, NSG2, KCNQ3, SAG, IBSP, TRAPPC6A, MMP17, MLYCD, NDST3, GPR158, SMAD2, RNF8, KBTBD4, TMEM114, HERC6, GPR55, ARHGAP15,
DACT2, ITK, HLTF, TIMM21, MAT2B, GPR26, SHLD1, H3C15, IFT54, SYT16, RNF144A, PLEKHG4, KRT12, NPHP1, PGBD5, TTC23, CHD9, STARD3, SPECC1L, RASAL2, FGF9, NPM2, NCBP2, PPP1R3G, BICDL2,
PALMD, PDAP1, BANP, DNAJA2, TREM1, SMARCC1, ADNP, ARC, TOR2A, COX18, SLC30A10, MIB1, LRRC73, PCCA, ZNF567, EIF3C, GNB1L, CYB561, JPT1, CCAR2, TEDC1, SKAP2, ZER1, KRT77, ZCCHC3,
IFRD1, CCDC175, SMAP1, POLR2H, SHCBP1, KLHL28, HACE1, CCL5, TRPV2, BORCS7, NOAZFP, POLR3H, RPS19BP1, TMEM106A, SUN1, JADE3, LTB, SPEG, DACT1, SYNGR4, SLC24A2, DDX28, ASPSCR1, TMEM74

Low expression (757):
KNL1, CFAP65, PLXNC1, CDH17, FBLN1, SPON2, EML6, CATSPERB, SPMIP9, CLRN3, DTNA, ASTL, OR51A7, KIF5B, G3BP1, RCL1, RHOG, ZBTB14, NCOA4, CENPQ, NR4A2, GJC3, LMO1, SELENOP, SLC22A6,
MYO1F, NRF1, DBI, METTL22, TULP4, FASTKD4, OLFML1, FAM178B, BTN1A1, ATP4A, KRT25, CCDC78, CREB5, ADAMTS1, CLIC6, NLRP5, PDGFRB, HCRTR2, ALOX5AP, CD81, SLC36A4, TACR3, LRRC69, ARMH4, QKI,
POU4F3, SLC17A2, KATNA1, IZUMO3, UGT2B28, SLC6A9, CD74, NUP43, SLC19A1, DPM3, ATP5PF, SLC16A6, SLC35E4, NACA, HEPACAM, TSHB, CIDEB, TPP1, COL5A2, KRT40, RHOD, FBLN7, KCNJ16, TSPAN9, DIPK1C,
DPYSL4, ZP3, MICU2, OLIG1, SHISA2, BTC, PRELP, TRPC4AP, AGPAT2, BCAN, PRSS37, GLTP, VAV1, REC8, FASN, CPB1, FBRS, PYCR3, PTGDS, DLX3, CLDN10, NGDN, PMCH, NHERF2, CCDC137,
MCOLN3, GPHN, PLCD4, SOX10, MGMT, CYTIP, LRRC72, GLUL, CRTAP, CLDN5, GPR108, OR4K2, LAT, LRRC1, CCNA1, SMTN, COMMD5, FEZ1, GJA1, CCDC146, IRGM, GALNT1, FGF21, NR1H3, NTS,
MBD5, CNDP1, TTLL3, TFB1M, PAPOLA, BST1, RAF1, TMEM205, NIPSNAP3A, CBLN3, ATP1A4, MSTO1, SASS6, MED31, IRF1, CIAO1, ABAT, ZNF598, TMEM63A, SEMA3B, CARHSP1, SLC4A4, TEAD2, CBX3, SLAIN1,
POFUT2, CD248, MGARP, SPRY1, TRAPPC2L, CD274, OVCH2, PIGP, BLMH, COL9A1, GFI1B, KCNK13, PHKB, NDUFV3, CALML4, PALLD, RPN2, PLP1, FOXD3, ZNF358, VWA1, FNTA, KCTD19, TNFRSF21, S100A16,
ALDOC, TMC6, RGS1, PTDSS2, AAMDC, MCTP1, VTA1, SLC18A1, HOPX, RTEL1, SLC34A3, CDKN2D, LRP5, PLLP, GATM, YARS1, USP54, FN1, DENND5A, IFT52, NUP155, MRPS28, DAAM2, A1CF, ATP13A5,
USP16, CYP2J2, EFS, FCER1G, CFAP206, MNS1, ERMAP, CAV1, VTN, MYBBP1A, LGALS8, POU4F2, WNT1, COMMD8, SCYL1, DTX3, ID4, SLC2A5, CFI, ELOC, MICALL1, ZIC2, SLCO3A1, GFAP, TMEM125,
LIME1, SFPQ, NFE2L3, BIRC7, CEP290, SLC9A7, PDE9A, PDK4, EEIG1, CEP70, STMN4, DGKA, INPP5F, CD300LF, NAGA, GCKR, MRPS22, PLCH1, PARD3, NFX1, RPL14, MRPL20, ZHX1, AOX1, FGL1,
FAM76B, DCDC2, FBXL21P, MBTD1, BAZ2B, PACS2, RCAN3, DNER, LRRC42, CUL7, DDX31, SEMA6A, RCBTB2, SEMA4G, POU2AF2, BTG1, TMEM147, LMBR1L, NGB, SERINC5, GTF2I, TRIM59, CENPF, ZNF423, WSCD1,
ADRA2B, SLC29A1, HOXD13, MED8, ABCC2, VWF, ARRDC3, HYAL3, SLC26A6, TCF7L2, SLC43A1, NUDT21, BFSP2, ARHGEF19, RAB30, IRAG1, ECHS1, MRPL39, RXRB, LAMP1, DRD2, MMP8, ALDH1A2, P2RY6, APP,
MAP2, ZDHHC20, TMEM50B, NEK3, CFAP58, EMG1, ITIH5, TIMM50, OR4D5, SEMA6D, TSPAN2, GNAS, ZBTB20, WDR41, PICALM, SDC2, MALL, ABHD3, CATSPERG, PUM3, RYR3, NUBPL, JADE1, WDR46, ACOT8,
AK8, AIMP2, QDPR, VASH2, CA1, IDH3A, PLTP, EIF2B4, ANK1, RPN1, GPR137, BSG, KLK10, ATP5F1A, SEZ6L2, ECI2, FGFR3, IVD, PNPLA2, EBF3, ACOXL, FGB, CDH2, PSMD4, SLC4A7,
FIMP1, NCS1, SOX2, CNIH1, ESYT1, CHST2, ZNF496, SLC4A8, CLK1, ISOC1, SLC14A2, UBN2, BLCAP, SDR16C5, OPTN, PEG3, CALB2, MBP, PINX1, PDXK, NDRG1, ABHD14B, MYL6, NADSYN1, MAP2K6,
BBS2, ACSS3, MAPK12, GPR37, TNNI3K, UGT1A3, USP24, SOX13, MATCAP2, PELI2, SPARC, HIGD1B, ALDH18A1, DPP6, CFDP1, CDS2, GALR1, LAMA1, CORO1C, ASCC3, METAP1D, AKTIP, PTPN18, SLC6A12, SLC5A3,
ATAD2B, PLA2G12A, CARNS1, SLC45A3, DKK1, ZNHIT6, WNT3A, APOE, TKFC, EIF4G2, TPPP3, AGAP3, COPB2, KMT5C, INPP4B, IRF9, CATSPER1, CDH5, CSRP1, LMTK3, ZNF219, CNMD, RPS24, OSBPL9, MTRES1,
WIF1, NDUFS1, ZNF362, FAM199X, RNF185, PTGR2, DDT, MR1, PAK2, EXOSC3, LRSAM1, CA2, CCL28, STEAP4, TARS1, DSC2, WDR55, LYZL1, NAALAD2, SLC6A4, AMFR, GNB2, TBKBP1, PALM2AKAP2, DDX5,
ECE2, SERPINA5, SSR1, MMEL1, CRB1, CLCA1, RHOBTB3, MTSS2, GGN, GMPS, CP, SMIM20, ANKRD35, CNN3, PELO, UCKL1, ATL3, NXPH4, PDSS2, SON, ZNF595, SLC25A13, SLC44A1, REEP3, CSTB,
CISD2, TMEM9, CCNK, IL16, CTPS1, ICOS, DNALI1, KCNJ13, CA14, CCP110, PNMA8B, NR2E3, IL10RB, LAMB2, JUN, TRIP4, NFKBIE, CLIC4, NBR1, CA9, EFHD1, DMAP1, TPP2, MACROD1, CLEC12A,
BTD, GAB1, SIRT2, MAPK8IP2, RAB3GAP1, A2M, COL6A1, HEMK2, FBLN5, LIPE, FRMD4A, PAX6, LCK, PPCS, PAPSS2, GRIK1, TCN2, PTPRB, ASPH, OCLN, TSC22D4, SARNP, TEK, NRSN2, MAD1L1,
OTOS, MAG, FMO5, AGA, HBEGF, MROH9, NUDT1, IL24, LIM2, INTS3, IFT70A, GEN1, EIF2AK4, SIAH3, CRYAB, FGFR1, MRPL35, ANKRD29, ANKFN1, APPL2, CGNL1, RCC1L, KCNE2, TIMM8B, GDF2,
ATP5MC1, ZNRD2, MED12, FAM234A, AQP9, ETS1, CD5L, LIAS, MEF2B, PNPO, AQP4, MKLN1, ERCC6L, PHLDB1, CLDN11, ACSBG1, CLCN6, OPALIN, CST3, ABHD4, RND3, RASSF2, ITGA6, BANF2, MTRR,
ETAA1, P3H4, SLC38A1, SDC4, KCNJ10, UNC80, SCML4, CCL19, OPRM1, NMUR2, DIS3L, MPND, FLNA, PIPOX, ELOVL1, TMUB1, RASGRF1, ACCS, ZBBX, ENTPD6, TMCO4, NECAB2, PGD, OSGIN1, TTC39A,
MOBP, SLC2A1, RAB31, BCL6, ADCY8, PRLR, CLVS2, BACE2, DIP2A, SMIM8, CALCR, UNG, GLO1, MATN3, TBC1D4, ERAP1, LOC730159, VIM, RBMS3, TRPT1, OR4C3, NEK2, IRAK1, MAPK9, PLEKHH1,
MMP9, CELA1, ALDH2, PEG10, FANCE, RNF208, RAD9B, MMUT, ABCA9, EPRS1, C3AR1, LCN6, ODAD2, ORC3, MMS19, TMEM184B, MRPS5, CPXCR1, ABCD4, FBXO17, SLC24A1, CANT1, KLKB1, THOC3, TRAF3IP3,
TMEM207, MYH11, MYLK, HOXD10, ING4, FA2H, ASPA, DLL1, VSX2, TAS2R1, CAPNS1, GK, GARS1, RUFY4, PARVA, ENO4, MIMS1, EMC9, SLC45A2, HEATR5B, LCN9, NFYC, TRPM3, SLC41A3, KIFC1,
ARHGAP24, HSPB8, ADCY5, TIFAB, PPP1R13B, TANC1, PACSIN2, UNC5B, ITGB5, ADCY4, TMEM101, SCG2, CPA1, EHD4, SEMA3D, ASCL2, SRPRA, EPB41L4A, PCSK6, CERS2, RHOQ, FSHB, S100A9, LAP3, ENKUR,
SLC6A11, MKRN2OS, LTBP3, TMEM242, RPL35A, TRAF2, SHMT2, UCP3, WWOX, SGK1, LIMS1, TMEM219, CSK, DSC3, NECTIN4, WDR43, NFIL3, CHRM2, CFAP298, RRM1, ATP1A2, ORMDL3, XCR1, KLF7, VDAC3,
ZXDC, CNTFR, OAZ2, POU5F1, FNBP1, OR6K2, HDAC1, DGKQ, UBE2L3, PRRX2, CBY3, RGN, LAPTM4A, GAS1, STAB1, DHRS1, LPAR1, PAGR1, ELOVL5, GPRC5B, IKZF1, GDPD2, VCAM1, KIFC2, CCDC121,
PLA2G7, PSMA8, SAMSN1, FRMD4B, EPS15L1, WFDC2, HTR2B
